Set: PMC5927328-NIHMS77085-supplement-Table S4.xlsx-Table S4A LPS Induced Genes GO-Unnamed 13 IRF6
Species: Homo sapiens
Database: Enrichr library Rummagene transcription factors
Study: PMC5927328
Set type: gene sets mined from supplementary tables of open-access papers
Resource: https://rummagene.com/

Genes (89):
ADGRV1, ALOX12, AMDHD1, AVEN, BLNK, BRF2, CALHM2, CCDC167, CHAC1, CHCHD10, CHI3L1, CNNM3, DCXR, DYRK2, ELOVL6, FABP5, FABP5P3, FADD, FAM220A, FAM220BP, FAM78A, FBXL19, FHL3, FLOT2, FMO4,
FOXQ1, FRAT1, FRAT2, GIT1, GPR162, HAGHL, HCFC1R1, HDAC11, HHEX, HRAS, HSPB1, IER5L, IGF2BP2, IRF2BP1, IRX5, KCNC4, KCTD11, LAMB2, LHPP, LIPH, MMS19, NCKIPSD, ORAI3, P3H3, PARD3,
PDK4, PELI3, PEX14, PHF23, PIK3R2, PLEKHG3, POP7, PYGO2, RBM4B, RHOBTB1, RUNX3, SCRIB, SDHAF1, SHC4, SLC40A1, SLC9A5, SMYD5, SPSB2, STXBP1, SYNGAP1, TAB1, TBKBP1, TMEM150A, TMEM250, TMEM63A,
TRMT13, TXNIP, UCP2, ULBP1, ULBP2, ULBP3, VEPH1, ZNF219, ZNF267, ZNF48, ZNF740, ZNF768, ZNF836, ZNF841
